SPSB3
Homo sapiens, Enrichr library BioPlex 2017

Set type: proteins that physically interact with the named protein or belong to its complex
Resource: http://bioplex.hms.harvard.edu/

Genes (10):
- CDK13 (cyclin dependent kinase 13)
- CUL5 (cullin 5)
- DOCK5 (dedicator of cytokinesis 5)
- GNPTG (N-acetylglucosamine-1-phosphate transferase subunit gamma)
- KLK11 (kallikrein related peptidase 11)
- LYPD1 (LY6/PLAUR domain containing 1)
- PODN (podocan)
- RPGR (retinitis pigmentosa GTPase regulator)
- SMYD1 (SET and MYND domain containing 1)
- UXS1 (UDP-glucuronate decarboxylase 1)
